# ZNF467 (zinc finger protein 467)

Organism: Homo sapiens
Source: ChEA3 tissue library, fibroblast
Content: genes co-expressed with the factor in samples of this tissue

Co-expressed genes (300):
ATP6V0E2, BMERB1, GUK1, AC132008.1, CTD-2195M18.2, CTD-2017D15.1, CTB-10G5.1, RP11-328J14.2, RP11-766H1.1, AC004754.3, PCMTD1P7, PSD, HPR, DNPH1, MRPS26, CPLX1, CDH22, ARF5, SIRT3, OSGIN1, PTHLH, CPE, DUSP8, PPP1R14A, ROGDI,
ITM2B, NDUFA11, KCNU1, CCDC106, COMTD1, COPE, FBXL15, CYFIP2, ATG4D, AC074141.1, BBLN, MKRN1, AMZ1, RP11-1259L22.2, RARB, S100A10, CST3, TRAPPC5, UBTD1, APBB1, CLCN4, KPLCE, ABHD8, PPT2, ATP5MC1P6,
CAVIN3, ATP6V1G2, NPW, C19orf33, STMN4, IGFBP6, PIN1, SNAP25, MAPRE3, BCL2L1, CYCSP23, BCL3, MIF, SCAND1, HR, BCS1L, TES, KRTAP5-2, RP11-1134I14.4, CTAGE6, PPP2R1A, ALG1L12P, RPL37P15, SULF2, GASK1B,
YIF1B, SIX1, RIMBP2, SLC22A17, TMEM59L, LYPLA2, ERO1B, SHARPIN, TMEM160, NICOL1, ARHGAP20, IGF2, TMEM115, SHISA5, ARL2, DUSP26, TTBK1, HOXB2, LY6H, RNASET2, PRAF2, IGF1, SNAP91, FBXL21P, ATP6AP1,
TMOD4, LRSAM1, CLTB, MACROH2A2, RARRES2, MPG, FHL3, EFNA3, JTB, RBP4, ARHGEF7, TMUB1, PRDX5, ITPR1, CSRNP3, WNT2, LGALS3BP, CRY2, TIMM17B, TMEM102, NDUFAF8, VSTM2L, ADGRB2, ARRDC1, NDUFS8,
NAPRT, IL15RA, AC018755.16, AC005094.2, LONRF3, ANO1, PCSK1N, LIMS2, RAB3A, HLF, JOSD2, KIFAP3, NCAM2, YIF1A, TSPAN3, KIF5C, TSEN34, TMEM183A, NME3, CNTN1, ST3GAL3, LY96, KLHDC2, PTGES2, MPST,
IRF2BP1, RABAC1, ST6GALNAC5, WBP2, CARD16, FCGRT, MAP1LC3A, GUCY1B2, FOXK1, DLX1, KIDINS220, GABARAPL2, TM7SF2, IDSP1, GPRIN3, NDUFAB1, ABHD14B, SYT1, NPPC, GRM5, KRTAP5-1, NCOA1, THSD7A, TRIR, FAM13C,
MGAT3, SCN2A, FLYWCH2, ENDOG, ZNHIT2, PERM1, TSNARE1, ULK3, MMP28, EFNB1, CBX6, FEZ1, NRTN, MAPK10, EMC6, ACO2, PARD6A, MYD88, CYCSP55, CRIPTOP5, P2RX5, ETHE1, COASY, TPPP, STUB1,
LYPD1, RTL8C, PPP2R5B, FAM171A2, DCLK1, OVCA2, SHC2, CLIC3, LRP3, B4GAT1, FAM50B, MCC, SPRY1, PRR7, GATA6, COL25A1, TET2, DACH1, PDLIM7, WDR18, CA11, SMIM10L2B, SDHAF1, MAP3K10, AVPI1,
GPX4, TM7SF3, MGP, PODXL2, AC012078.2, MYT1L, NOSIP, RHBDD2, RP11-336N8.4, CNTFR, PUSL1, MACROD1, MRPS34, MRPL41, BTRC, TSPAN11, DYNLRB2, OCIAD2, ATP6V0D1, PLEKHF1, DIRC3, RPL39P38, SCAMP5, FSTL5, ST3GAL5,
ADGRB3, GRIA2, MLF2, ABCD2, PRSS3, RELL2, ATP5F1B, DNAL4, TRIM9, LARP6, TERF2IP, RPS19BP1, HSPBP1, SIGIRR, SCRT1, SYNGR2, ZDHHC11B, TMEM175, RP11-599B13.6, KCNJ4, ATP5F1D, NECAP1, CD9, DUX4L8, PPM1L,
MTND4P32, CYC1, NDUFB10, IP6K2, HSPB8, PROCR, SLC24A3, BSG, NRSN1, LLNLR-285B5.1, IFT27, CHLSN, ABI3, COX4I1, CSDC2, PRSS23, SLC25A4, SLC23A2, RNF187, COX6A1, DLX2, BPIFA3, FAU, MCAT, RRAGD
